TUSC5
Homo sapiens, miEAA, miRTarBase mature

microRNAs (7):
- hsa-miR-128-3p
- hsa-miR-335-5p
- hsa-miR-4433b-3p
- hsa-miR-504-3p
- hsa-miR-574-5p
- hsa-miR-6867-5p
- hsa-miR-8065
